Glucosamine 6-phosphate
Homo sapiens, Harmonizome dataset MW Enzyme Metabolite Associations

Link: https://www.kegg.jp/entry/C00352
Set type: metabolite
Association: protein-metabolite associations from low-throughput or high-throughput metabolomics studies
Measurement: association by data aggregation

Genes (8):
GFPT1, HK2, HK1, GFPT2, GNPDA1, GNPNAT1, AMDHD2, HK3
